# NADPH-iron-sulfur [2Fe-2S] protein oxidoreductase activity

Organism: Aspergillus nidulans FGSC A4
Source: Gene Ontology annotations
Aspect: molecular function
Evidence codes: IEA electronic annotation

Catalysis of the reaction: 2 oxidized [2Fe-2S]-[protein] + NADPH = 2 reduced [2Fe-2S]-[protein] + NADP+ + H+.

Genes annotated directly (1):
- tah18 (NAPDH-dependent diflavin reductase): enables, IEA

Identifier: GO:0160246
Parent terms: is a oxidoreductase activity, acting on iron-sulfur proteins as donors, NAD or NADP as acceptor
